Panel: Mendeliome (part 15 of 24)
Species: Homo sapiens
Database: PanelApp Australia gene panels (green: diagnostic grade; amber: borderline; red: low evidence)
Description: This panel was developed and is maintained by VCGS, and contains genes currently associated with Mendelian gene disorders. This excludes genes listed in the Incidentalome. It is a consensus panel used by RMH.

Genes on the panel, continued:
- AFF4: green, (monoallelic; CHOPS syndrome, MIM#616368; MONDO:0014609) PMID:25730767 PMID:33248856
- CHSY1: green, (biallelic; Temtamy preaxial brachydactyly syndrome, MIM# 605282, MONDO:0011533; CHSY1-CDG (Disorders of protein O-glycosylation, O-mannosylglycan synthesis deficiencies)) PMID:21129728 PMID:21129727
- BRSK1: green, (monoallelic; Neurodevelopmental disorder, MONDO:0700092, BRSK1-related) PMID:41035394
- GBF1: green, (monoallelic; Charcot-Marie-Tooth disease, dominant intermediate A, MIM# 606483; Axonal Neuropathy) PMID:32937143
- GTF3A: red, (biallelic; herpes simplex encephalitis MONDO:0012521) PMID:36399538
- STRC: green, (biallelic; Deafness, autosomal recessive 16, MIM# 603720) PMID:11687802 PMID:26011646
- GNPNAT1: green, (biallelic; Rhizomelic dysplasia, Ain-Naz type, MIM#619598) PMID:32591345 PMID:39945447
- GLS: green, (both monoallelic and biallelic; Epileptic encephalopathy, early infantile, 71, MIM#618328; Global developmental delay, progressive ataxia, and elevated glutamine, MIM#618412) PMID:30575854 PMID:30970188
- CATSPER2: amber, (biallelic; spermatogenic failure; non-syndromic hearing loss) PMID:17098888 PMID:30629171
- DHCR7: green, (biallelic; Smith-Lemli-Opitz syndrome (MIM#270400)) PMID:23059950
- PRKG1 (protein kinase cGMP-dependent 1): green, (monoallelic; Aortic aneurysm, familial thoracic 8, MIM# 615436) PMID:30071989 PMID:23910461
- USP53: green, (biallelic; Cholestasis, progressive familial intrahepatic, 7, with or without hearing loss, MIM#	619658) PMID:30250217 PMID:32124521
- CYFIP2 (cytoplasmic FMR1 interacting protein 2): green, (monoallelic; Epileptic encephalopathy, early infantile, 65, MIM#618008) PMID:29534297
- HIBCH: green, (biallelic; 3-hydroxyisobutryl-CoA hydrolase deficiency, MIM# 250620) PMID:26026795 PMID:25251209
- RAI1: green, (monoallelic; Smith-Magenis syndrome (MIM#182290)) PMID:11404004 PMID:12652298
- ARIH1: green, (monoallelic; Thoracic aortic aneurysm, MONDO:0005396, ARIH1-related) PMID:29689197 PMID:32102558
- COG2: red, (biallelic; Congenital disorder of glycosylation, type IIq (MIM# 617395)) PMID:24784932
- SLC12A1 (solute carrier family 12 member 1): green, (biallelic; Bartter syndrome, type 1, MIM# 601678) PMID:8640224 PMID:9355073
- COPA (coat protein complex I subunit alpha): green, (monoallelic; Autoimmune interstitial lung, joint, and kidney disease, MIM 616414) PMID:31455335 PMID:30804679
- SDCCAG8: green, (biallelic; Bardet-Biedl syndrome 16, MIM# 615993; MONDO:0014444) PMID:20835237 PMID:22626039
- PDLIM3: red, (monoallelic; Hypertrophic cardiomyopathy; Dilated cardiomyopathy, MONDO:0005021) PMID:30681346 PMID:26455666
- GDF11: green, (monoallelic; Vertebral hypersegmentation and orofacial anomalies (VHO), MIM#619122) PMID:31215115
- FLNA: green, (x-linked; ?FG syndrome 2, XL; Cardiac valvular dysplasia, X-linked) PMID:30089473
- AGAP1: amber, (monoallelic; Cerebral palsy, MONDO:0006497, AGAP1-related) PMID:31700678 PMID:25666757
- SZT2: green, (biallelic; Developmental and epileptic encephalopathy 18, OMIM #615476) PMID:23932106 PMID:30560016
- MLC1: green, (biallelic; Megalencephalic leukoencephalopathy with subcortical cysts (MIM#604004)) PMID:11254442 PMID:18757878
- PAX1: green, (biallelic; Otofaciocervical syndrome 2, MIM#615560; Syndromic SCID) PMID:29681087 PMID:28657137
- RUNDC1: amber, (biallelic; Neurodevelopmental disorder with pituitary anomalies)
- GNS: green, (biallelic; Mucopolysaccharidosis type IIID, MIM# 252940; Sanfilippo syndrome type D, MONDO:0009658) PMID:12573255 PMID:12624138
- SEC31A: green, (biallelic; Halperin-Birk syndrome, MIM# 618651) PMID:40508110
- CRYGB (crystallin gamma B): red, (monoallelic; Cataract 39, multiple types, autosomal dominant MIM#615188) PMID:23288985
- ANO3: green, (monoallelic; Dystonia 24, MIM#615034; familial form of cranio-cervical dystonia) PMID:33388357
- CP (ceruloplasmin): green, (biallelic; Aceruloplasminaemia, MIM#604290)
- IFRD1: red, (monoallelic; Hereditary spastic paraplegia MONDO:0019064, IFRD1-related) PMID:29362493
- NR3C1: green, (monoallelic; Glucocorticoid resistance, OMIM # 615962) PMID:12754700 PMID:1704018
- TSFM: green, (biallelic; Combined oxidative phosphorylation deficiency 3, MIM# 610505) PMID:25037205 PMID:22499341
- TBX20: green, (monoallelic; Atrial septal defect 4, MIM# 611363) PMID:17668378 PMID:19762328
- EBP: green, (x-linked; Chondrodysplasia punctata, X-linked dominant MIM#302960; Conradi-Hunermann syndrome) PMID:10391218 PMID:10391219
- LRPPRC: green, (biallelic; Mitochondrial complex IV deficiency, nuclear type 5, (French-Canadian) MIM#220111) PMID:32972427 PMID:26510951
- CTCF: green, (monoallelic; Mental retardation, autosomal dominant 21 (MIM#615502)) PMID:23746550 PMID:31239556
- MASP1: green, (biallelic; 3MC syndrome 1, MIM# 257920; MONDO:0009770) PMID:26789649 PMID:21258343
- IFNG: amber, (biallelic; Mendelian susceptibility to mycobacterial disease; Immunodeficiency 69, MIM#618963) PMID:32163377 PMID:38363432
- TSPAN12: green, (monoallelic; Exudative vitreoretinopathy 5, MIM# 613310) PMID:20159111 PMID:20159112
- NMNAT3: red, (biallelic; Familial hemolytic anemia, MONDO:0003689)
- FUT8: green, (biallelic; Congenital disorder of glycosylation with defective fucosylation 1 MONDO:0020775) PMID:29304374 PMID:34389986
- WAPL: green, (monoallelic; complex neurodevelopmental disorder, MONDO:0100038) PMID:30158690
- FBXO38: amber, (both monoallelic and biallelic; Neuropathy, distal hereditary motor, type IID, 615575; dHMN/dSMA) PMID:24207122 PMID:31420593
- DLX5: green, (both monoallelic and biallelic; Split-hand/foot malformation 1 with sensorineural hearing loss MIM#220600; Split-hand/foot malformation 1 MIM#183600) PMID:22121204 PMID:24496061
- ARCN1: green, (monoallelic; Short stature, rhizomelic, with microcephaly, micrognathia, and developmental delay (MIM#617164)) PMID:27476655 PMID:33154040
- TRIM33: red, (biallelic; Developmental dysplasia of the hip 4, MIM# 621311) PMID:39054052
- HOXD10: red, (monoallelic; Charcot-Marie-Tooth disease, foot deformity of; Vertical talus, congenital (MIM#192950)) PMID:15146389 PMID:16450407
- AFF2: green, (x-linked; Intellectual disability, X-linked, FRAXE type, MIM#309548) PMID:8334699 PMID:21739600
- PYROXD2: red, (biallelic; Mitochondrial disease, MONDO:0044970) PMID:35055180
- MYL4: amber, (both monoallelic and biallelic; atrial fibrillation, familial, 18 MONDO:0015001) PMID:27742809 PMID:27066836
- PROS1: green, (both monoallelic and biallelic; Thrombophilia 5 due to protein S deficiency, autosomal dominant, MIM# 612336; Thrombophilia 5 due to protein S deficiency, autosomal recessive, MIM# 614514) PMID:7545463 PMID:19466456
- IKZF5: green, (monoallelic; Thrombocytopaenia 7, MIM#619130) PMID:31217188
- MTHFR: green, (biallelic; Homocystinuria due to MTHFR deficiency MIM#236250; Disorders of folate metabolism and transport) PMID:27604308 PMID:7920641
- TRIM47: red, (monoallelic; Genetic cerebral small vessel disease MONDO:0018787) PMID:35511193
- GALE: green, (biallelic; Galactose epimerase deficiency MIM#230350; Thrombocytopenia 12, syndromic, MIM#620776) PMID:27604308 PMID:9700591
- CRMP1: green, (monoallelic; neurodevelopmental disorder, MONDO:0700092, CRMP1-related) PMID:36511780 PMID:39758889
- ZFP36L2: green, (biallelic; Oocyte/zygote/embryo maturation arrest 13, MIM# 620154) PMID:34611029 PMID:38829516
- NYNRIN: amber, (biallelic; Wilms tumour predisposition)
- IGF2: green, (monoallelic; Growth restriction, severe, with distinctive facies, MIM#616489) PMID:31544945 PMID:26154720
- DST: green, (biallelic; Neuropathy, hereditary sensory and autonomic, type VI, MIM#614653; Epidermolysis bullosa simplex, autosomal recessive 2, MIM#615425) PMID:22522446 PMID:30371979
- RAB40AL: red, (x-linked; MENTAL RETARDATION, X-LINKED, SYNDROMIC, MARTIN-PROBST TYPE) PMID:25044830
- ATP6AP2: green, (x-linked; ?Parkinsonism with spasticity, X-linked MIM#300911; Congenital disorder of glycosylation, type IIr MIM#301045) PMID:23595882
- CEP290: green, (biallelic; Bardet-Biedl syndrome 14, MIM# 615991; Joubert syndrome 5 610188) PMID:18327255 PMID:20690115
- HYCC1: green, (biallelic; hypomyelinating leukodystrophy 5 MONDO:0012514) PMID:21911699 PMID:17928815
- TMEM70 (transmembrane protein 70): green, (biallelic; Mitochondrial complex V (ATP synthase) deficiency, nuclear type 2, MIM# 614052) PMID:18953340 PMID:21147908
- KNL1: green, (biallelic; Microcephaly 4, primary, autosomal recessive, MIM# 604321; MONDO:0011437) PMID:22983954 PMID:26626498
- SLC11A2: green, (biallelic; Anaemia, hypochromic microcytic, with iron overload 1 MIM#206100) PMID:21871825 PMID:15459009
- NRL: green, (both monoallelic and biallelic; Retinitis pigmentosa 27 - MIM#613750; Enhanced S-cone syndrome 2, MIM# 621371) PMID:15591106 PMID:29385733
- ELAC2: green, (biallelic; Combined oxidative phosphorylation deficiency 17, MIM#615440) PMID:23849775 PMID:31045291
- SAMD9: green, (both monoallelic and biallelic; MIRAGE syndrome, MIM#617053; Tumoral calcinosis, familial, normophosphatemic, MIM#610455) PMID:33237688 PMID:32619790
- GRK2: green, (biallelic; Jeune asphyxiating thoracic dystrophy (ATD), MONDO:0018770) PMID:33200460 PMID:38647386
- CIROP: green, (biallelic; Heterotaxy MONDO:0018677, congenital heart defects) PMID:34903892
- SYNE4: green, (biallelic; Deafness, autosomal recessive 76, MIM# 615540) PMID:23348741 PMID:28958982
- SLC7A9 (solute carrier family 7 member 9): green, (both monoallelic and biallelic; Cystinuria, MIM# 220100) PMID:10471498
- FAAP100: green, (biallelic; Fanconi anaemia, complementation group X, MIM# 621258) PMID:40244696 PMID:40232843
- ARHGEF9: green, (x-linked; Epileptic encephalopathy, early infantile, 8, MIM# 300607) PMID:31942680 PMID:30048823
- NDUFS7: green, (biallelic; Mitochondrial complex I deficiency, nuclear type 3 MIM#618224) PMID:17604671 PMID:17275378
- NKX2-1: green, (monoallelic; NKX2-1 related choreoathetosis and congenital hypothyroidism with or without pulmonary dysfunction, MONDO:0100520; Choreoathetosis, hypothyroidism, and neonatal) PMID:10931427 PMID:27066577
- FAM111B: green, (monoallelic; hereditary sclerosing poikiloderma with tendon and pulmonary involvement MONDO:0014310) PMID:24268661 PMID:26471370
- UNC13A: green, (both monoallelic and biallelic; Neurodevelopmental disorder with speech delay, movement abnormalities, and seizures, MIM# 621456; Neurodevelopmental disorder with hypotonia, epilepsy, and abse) PMID:27648472 PMID:28192369
- WDFY3: green, (monoallelic; Microcephaly 18, primary, autosomal dominant, MIM#617520; Neurodevelopmental disorder with macrocephaly) PMID:31327001 PMID:27008544
- LRP5: green, (both monoallelic and biallelic; Exudative vitreoretinopathy 4, MIM# 601813; Osteopetrosis, autosomal dominant 1, MIM# 607634)
- SERPINB7: green, (biallelic; Palmoplantar keratoderma, Nagashima type (MIM#615598)) PMID:24773080 PMID:24207119
- FBXO7: green, (biallelic; parkinsonian-pyramidal syndrome MONDO:0009830) PMID:18513678 PMID:19038853
- PRSS1: green, (monoallelic; Pancreatitis, hereditary, MIM# 167800) PMID:8841182 PMID:10204851
- SLC24A5: green, (biallelic; Albinism, oculocutaneous, type VI, MIM# 113750) PMID:23364476 PMID:23985994
- TMEM94: green, (biallelic; Intellectual developmental disorder with cardiac defects and dysmorphic facies, MIM#618316) PMID:30526868
- HNRNPC: green, (monoallelic; Intellectual developmental disorder-74, MIM#620688) PMID:37541189
- RC3H1: amber, (biallelic; Haemophagocytic lymphohistiocytosis, familial, 6, MIM#	618998) PMID:31636267 PMID:15917799
- CFD: green, (biallelic; Complement factor D deficiency MIM#613912) PMID:11457876 PMID:16527897
- TUBGCP6: green, (biallelic; Microcephaly and chorioretinopathy, autosomal recessive, 1, MIM#251270) PMID:25344692 PMID:22279524
- NAMPT: red, (biallelic; hereditary motor and sensory neuropathy MONDO:0015358) PMID:41004591
- POLG: green, (both monoallelic and biallelic; Mitochondrial DNA depletion syndrome 4A (Alpers type) MIM#203700; Mitochondrial DNA depletion syndrome 4B (MNGIE type) MIM#613662) PMID:30451971
- LAMA1: green, (biallelic; Cerebellar ataxia, intellectual disability, oculomotor apraxia, cerebellar cysts; Poretti Boltshauser syndrome MIM#615960) PMID:25105227
- CPA1: green, (monoallelic; Hereditary pancreatitis, MONDO:0008185, CPA1-related) PMID:23955596 PMID:28497564
- AICDA: green, (biallelic; Immunodeficiency with hyper-IgM, type 2, MIM# 605258) PMID:11007475
- LYST: green, (biallelic; Chediak-Higashi syndrome, MIM# 214500)
- SLC27A4: green, (biallelic; Ichthyosis prematurity syndrome, MIM#608649) PMID:21856041 PMID:19631310
- RDH14: red, (biallelic; Neurodevelopmental disorder, MONDO:0700092, RDH14-related) PMID:34848785
- EEF1D: green, (biallelic; Neurodevelopmental disorder MONDO:0700092, EEF1D-related) PMID:38083972 PMID:36576126
- UQCRC2: green, (biallelic; Mitochondrial complex III deficiency, nuclear type 5, MIM# 615160) PMID:28275242 PMID:23281071
- IRGM: red, (unknown; {Inflammatory bowel disease (Crohn disease) 19} MIM#612278) PMID:17554261 PMID:19299395
- CDH4: red, (monoallelic; coloboma MONDO#0001476, CDH4-related) PMID:35034853
- NAGS (N-acetylglutamate synthase): green, (biallelic; N-acetylglutamate synthase deficiency - MIM#237310) PMID:12594532 PMID:17421020
- RBP3: green, (biallelic; Retinitis pigmentosa 66, MIM# 615233) PMID:19074801 PMID:29571629
- CLCN1: green, (both monoallelic and biallelic; Myotonia congenita, dominant 160800; Myotonia congenita, recessive 255700) PMID:1379744 PMID:7981750
- LMF1: green, (biallelic; Lipase deficiency, combined, MIM# 246650)
- MPDZ: green, (biallelic; Hydrocephalus, congenital, 2, with or without brain or eye anomalies, MIM# 615219) PMID:28556411 PMID:23240096
- NFAT5: amber, (monoallelic; Immune deficiency disease, MONDO:0003778, NFAT5-related; Recurrent infections) PMID:25667416 PMID:36238298
- CHM: green, (x-linked; Choroideremia MIM#303100) PMID:20301511
- CCT2: red, (biallelic; Leber's congenital amaurosis) PMID:27645772 PMID:29450543
- H4C11: amber, (monoallelic; Tessadori-van Haaften neurodevelopmental syndrome 2 , MIM# 619759) PMID:31804630 PMID:35202563
- CSRP3: green, (monoallelic; hypertrophic cardiomyopathy12 MIM#612124; dilated cardiomyopathy 1M MIM#607482) PMID:18505755 PMID:30681346
- IRS4: green, (x-linked; Hypothyroidism, congenital, nongoitrous, 9, MIM# 301035) PMID:30061370
- THAP4: red, (monoallelic; Congenital pulmonary airway malformation, MONDO:0016580, THAP4-related) PMID:40949908
- STK4: green, (biallelic; T-cell immunodeficiency, recurrent infections, autoimmunity, and cardiac malformations MIM# 614868; CD4/CD8 lymphopaenia) PMID:22294732 PMID:26117625
- RFXAP: green, (biallelic; Bare lymphocyte syndrome, type II, complementation group D MIM# 209920; Low CD4+ T cells) PMID:9118943 PMID:32875002
- HEPHL1: red, (biallelic; Abnormal hair, joint laxity, and developmental delay (MIM#261990)) PMID:31293895
- MT-TE: green, (mitochondrial; Mitochondrial disease (MONDO:0044970), MT-TE-related) PMID:8155739 PMID:21194154
- TFE3: green, (x-linked; Intellectual developmental disorder, X-linked, syndromic, with pigmentary mosaicism and coarse facies, MIM# 301066; Intellectual disability) PMID:30595499 PMID:31833172
- TCFL5: red, (monoallelic; Oligoasthenoteratozoospermia MONDO:0850098, TCFL5-related)
- GRM1: green, (both monoallelic and biallelic (but biallelic mutations cause a more severe disease form); Spinocerebellar ataxia 44 MIM#617691; Spinocerebellar ataxia, autosomal recessive 13 MIM#614831) PMID:22901947 PMID:26308914
- GPNMB: green, (biallelic; Amyloidosis, primary localized cutaneous, 3, MIM# 617920) PMID:29336782
- ZEB2: green, (monoallelic; Mowat-Wilson syndrome, MIM# 235730; MONDO:0009341) PMID:29300384
- MAP3K14: green, (biallelic; Immunodeficiency 112, MIM# 620449; NIK deficiency) PMID:29230214 PMID:11251123
- AFDN: red, (monoallelic; Cleft lip/palate, MONDO:0016044, AFDN-related) PMID:36384317
- TOMM70: amber, (both monoallelic and biallelic; Mitochondrial disease, MONDO:0044970, TOMM70-related; Leukodystrophy, MONDO:0019046, TOMM70-related) PMID:31907385 PMID:32356556
- ADGB: green, (biallelic; Infertility disorder, MONDO:0005047, ADGB-related) PMID:38385883 PMID:36995441
- ELMOD1: red, (biallelic; Neurodevelopmental disorder MONDO:0700092,ELMOD1-related) PMID:31327155
- COPB2: green, (both monoallelic and biallelic; Microcephaly 19, primary, autosomal recessive, MIM# 617800; Osteoporosis, childhood- or juvenile-onset, with developmental delay, MIM#	619884) PMID:29036432 PMID:34450031
- IRAG1: red, (unknown; Moyamoya disease MONDO:0016820) PMID:30001348
- EPAS1: green, (monoallelic; Familial erythrocytosis (MIM#611783); Hereditary anaemia, MONDO:0016624, EPAS1-related) PMID:27292716 PMID:19208626
- IL11RA: green, (biallelic; Craniosynostosis and dental anomalies, MIM# 614188) PMID:21741611 PMID:32277509
- KCNH5: green, (monoallelic; Developmental and epileptic encephalopathy 112, MIM#	620537) PMID:36307226
- SOX8: red, (biallelic; Neurodevelopmental disorder (MONDO:0700092), SOX8-related)
- CFC1: green, (monoallelic; Heterotaxy, visceral, 2, autosomal 605376) PMID:31633655 PMID:18162845
- SIRT6: amber, (biallelic; syndromic disease, MONDO:0002254, SIRT6-related) PMID:29555651 PMID:30135584
- TARS1 (threonyl-tRNA synthetase 1): amber, (biallelic; Trichothiodystrophy 7, nonphotosensitive; OMIM #618546) PMID:31374204
- DDX39B: green, (monoallelic; neurodevelopmental disorder MONDO:0700092, DDX39B-related) PMID:39918047
- UBE4A: green, (biallelic; Neurodevelopmental disorder with hypotonia and gross motor and seech delay, MIM# 619639) PMID:33420346
- NFE2L1: red, (monoallelic; Syndromic disease, MONDO:0002254) PMID:35112409
- HPRT1: green, (x-linked; HPRT-related gout (MIM# 300323); Lesch-Nyhan syndrome (MIM# 300322)) PMID:20176575
- GPX4: green, (biallelic; Spondylometaphyseal dysplasia, Sedaghatian type MIM#250220) PMID:24706940 PMID:32827718
- MYORG: green, (both monoallelic and biallelic; Basal ganglia calcification, idiopathic, 7, MIM #618317; primary familial brain calcifications (PFBC)) PMID:30656188 PMID:30649222
- GRIK5 (glutamate ionotropic receptor kainate type subunit 5): red, (unknown)
- MOCS3: amber, (biallelic; Molybdenum cofactor deficiency, type B2, MIM# 621373) PMID:33897766 PMID:28544736
- MUC3A: red, (monoallelic; Congenital pulmonary airway malformation, MONDO:0016580, MUC3A-related) PMID:40949908
- SALL2: red, (biallelic; Coloboma, ocular, autosomal recessive, MIM#16820) PMID:24412933
- HS6ST1: red, (other; {Hypogonadotropic hypogonadism 15 with or without anosmia} 614880) PMID:21700882
- ATP2B4: amber, (monoallelic; Hereditary spastic paraplegia, MONDO:0019064, ATP2B4-related) PMID:25119969 PMID:25798335
- CAST (calpastatin): green, (biallelic; Peeling skin with leukonychia, acral punctate keratoses, cheilitis, and knuckle pads (MIM#616295)) PMID:25683118 PMID:31392520
- EYA3: red, (monoallelic; Oculo-auriculo-vertebral spectrum (OAVS), MONDO:0015397, EYA3-related) PMID:33475861
- FRMPD4: green, (x-linked; Mental retardation, X-linked 104, MIM#300983) PMID:25644381 PMID:29267967
- HNRNPDL: green, (monoallelic; Muscular dystrophy, limb-girdle, autosomal dominant 3 MIM#609115) PMID:24647604 PMID:31267206
- SLITRK6: green, (biallelic; Deafness and myopia, MIM#221200) PMID:29551497 PMID:23543054
- C19orf44: green, (biallelic; Late onset retinal dystrophy; MONDO:0019118) PMID:40079362
- GP9: green, (biallelic; Bernard-Soulier syndrome, type C, MIM# 231200) PMID:8049428 PMID:33553065
- FGF10: green, (monoallelic; congenital alveolar dysplasia due to FGF10 MONDO:0100090; acinar dysplasia caused by mutation in FGF10 MONDO:0600017) PMID:9916808 PMID:15654336
- CARD11: green, (both monoallelic and biallelic; Immunodeficiency 11A, autosomal recessive, MIM# 615206; Immunodeficiency 11B with atopic dermatitis, autosomal dominant, MIM# 617638) PMID:23561803 PMID:12818158
- P3H2: green, (biallelic; Myopia, high, with cataract and vitreoretinal degeneration - MIM#614292) PMID:21885030 PMID:24172257
- DNAJA1: red, (biallelic; Neurodevelopmental disorder, MONDO:0700092, DNAJA1-related) PMID:30972502
- POLG2: green, (both monoallelic and biallelic; Progressive external ophthalmoplegia with mitochondrial DNA deletions, autosomal dominant 4, MIM# 610131; Mitochondrial DNA depletion syndrome 16 , MIM# 618528) PMID:16685652 PMID:21555342
- LMAN1: green, (biallelic; Combined factor V and VIII deficiency, MIM# 227300; MONDO:0009206) PMID:9546392 PMID:16304051
- MYSM1: green, (biallelic; Bone marrow failure syndrome 4, MIM#618116) PMID:4288411 PMID:28115216
- TRPV6: green, (both monoallelic and biallelic; Hyperparathyroidism, transient neonatal, MIM# 618188; Early onset chronic pancreatitis susceptibility) PMID:32383311 PMID:31930989
- HOXA13: green, (monoallelic; Hand-foot-uterus syndrome, MIM# 140000) PMID:10839976 PMID:9020844
- PCDHA9: red, (monoallelic; Hirschsprung disease MONDO:0018309; root resorption MONDO:0001997) PMID:29477871 PMID:40988636
- HS2ST1: green, (biallelic; Neurofacioskeletal syndrome with or without renal agenesis, MIM#619194; Intellectual disability) PMID:33159882
- ZMYND10: green, (biallelic; Ciliary dyskinesia, primary, 22, MIM#615444) PMID:23891471 PMID:23891469
- MT-ND6: green, (mitochondrial; Mitochondrial disease (MONDO:0044970), MT-ND6-related) PMID:5576045 PMID:20019223
- AK2: green, (biallelic; Reticular dysgenesis, MIM# 267500; MONDO:0009973) PMID:19043416 PMID:19043417
- CELSR3 (cadherin EGF LAG seven-pass G-type receptor 3): green, (biallelic; Neurodevelopmental disorder (MONDO#0700092), CELSR3-related)
- GPRASP1: amber, (x-linked; Arteriovenous hemangioma/malformation, GPRASP1-related, MONDO:0001256) PMID:37787182
- KIF15: red, (biallelic; Braddock-Carey syndrome 2 - MIM#619981) PMID:28150392
- EPHA7: amber, (monoallelic; Neurodevelopmental disorder MONDO:0700092,EPHA7-related) PMID:34176129
- ENG: green, (monoallelic; hereditary hemorrhagic telangiectasia MONDO:0019180) PMID:34012068 PMID:30336550
- CELF4: green, (monoallelic; Neurodevelopmental disorder, MONDO:0700092, CELF4-related) PMID:40108438
- PTCH1: green, (monoallelic; Holoprosencephaly 7, MIM# 610828; Exstrophy-epispadias complex MONDO:0017919, PTCH1-related) PMID:11941477 PMID:17001668
- HLA-DRA: red, (unknown)
- KAT2B (lysine acetyltransferase 2B): red, (biallelic; steroid-resistant nephrotic syndrome MONDO:0044765, KAT2B-related; cataract MONDO:0005129, KAT2B-related) PMID:39366742
- CLTC: green, (monoallelic; Mental retardation, autosomal dominant 56, MIM# 617854) PMID:29100083 PMID:26822784
- INTS8: red, (biallelic; Neurodevelopmental disorder with cerebellar hypoplasia and spasticity, MIM# 618572) PMID:28542170
- DOCK8: green, (biallelic; Hyper-IgE recurrent infection syndrome, autosomal recessive MIM# 243700; T cell Lymphopaenia) PMID:19776401 PMID:20622910
- COX18: green, (biallelic; Mitochondrial complex IV deficiency, nuclear type 25, MIM# 621487; Charcot-Marie-Tooth disease, axonal, type 2MM, MIM# 621488) PMID:37468577 PMID:40830826
- CCDC88A: green, (biallelic; PEHO syndrome-like, MIM# 617507) PMID:26917597 PMID:30392057
- PFAS: amber, (biallelic; Inborn error of metabolism, MONDO:0019052, PFAS-related) PMID:40421664
- TF: green, (biallelic; Atransferrinaemia MIM# 209300; iron overload) PMID:11110675 PMID:3472216
- HOXD12: amber, (monoallelic; Clubfoot (non-syndromic) MONDO:0007342) PMID:38663984
- KLHL13: green, (x-linked; Neurodevelopmental disorder, MONDO:0700092, KLHL13-related)
- MT-TR (mitochondrially encoded tRNA arginine): green, (mitochondrial; mitochondrial disease (MONDO:0044970), MT-TR-related) PMID:15286228 PMID:17588757
- SEPHS1: green, (monoallelic; Ververi-Brady syndrome 2, MIM# 621325) PMID:38531365
- NOP58: red, (biallelic; Neurodevelopmental disorder, MONDO:0700092, NOP58-related) PMID:41383020
- MAOB: red, (monoallelic; Cerebral palsy) PMID:31700678
- GATA4: green, (monoallelic; Structural congenital heart disease, multiple types - GATA4 MONDO:0100009) PMID:12845333 PMID:18055909
- AR (androgen receptor): green, (x-linked; Hypospadias 1, X-linked MIM#30063; Androgen insensitivity MIM#300068)
- LEF1 (lymphoid enhancer binding factor 1): green, (both monoallelic and biallelic; Ectodermal dysplasia 17 with or without limb malformations, MIM#	621224) PMID:32022899 PMID:35583550
- KCNK3: green, (monoallelic; Pulmonary hypertension, primary, 4 MIM#615344; Neurodevelopmental disorder, MONDO:0700092, KCNK3-related) PMID:33057194
- TAF11: red, (monoallelic; cleft lip MONDO:0004747) PMID:39727181
- TBC1D23: green, (biallelic; Pontocerebellar hypoplasia, type 11, MIM# 617695) PMID:28823707 PMID:28823706
- TDRD9: green, (biallelic; spermatogenic failure MONDO:0004983) PMID:28536242 PMID:40645105
- DCLRE1B: green, (biallelic; Dyskeratosis congenita, autosomal recessive 8, MIM#	620133) PMID:20479256 PMID:21647296
- MASTL: amber, (unknown)
- GTF2H4: red, (biallelic; Xeroderma pigmentosum, complementation group J, MIM# 621435) PMID:40924495 PMID:40924475
- BLOC1S5: green, (biallelic; Hermansky Pudlak syndrome 11, MIM#619172) PMID:32565547
- DCLRE1C: green, (biallelic; Severe combined immunodeficiency due to DCLRE1C deficiency, MONDO:0011225)
- CIROZ: green, (biallelic; Heterotaxy, visceral, MONDO:0018677, CIROZ-related) PMID:39753129
- SGCE: green, (monoallelic; Dystonia-11, myoclonic, MIM# 159900; MONDO:0008044) PMID:11528394 PMID:12821748
- EMX2: green, (monoallelic; Hypogonadotropic hypogonadism, MONDO:0015770, EMX2-related; DSD, EMX2-related) PMID:41765865 PMID:34829455
- TLR7: green, (x-linked; Immunodeficiency 74, COVID19-related, X-linked, MIM# 301051; Systemic lupus erythematosus 17, MIM# 301080) PMID:32706371 PMID:35477763
- DEGS1: green, (biallelic; Leukodystrophy, hypomyelinating, 18, MIM#618404) PMID:30620338 PMID:30620337
- FOXR1 (forkhead box R1): amber, (monoallelic; Postnatal microcephaly, progressive brain atrophy and global developmental delay; Neurodevelopmental disorder MONDO:0700092) PMID:34723967
- TUBA4A: green, (both monoallelic and biallelic; Congenital myopathy 26, MIM# 621225; Hereditary ataxia MONDO:0100309, TUBA4A-related) PMID:38413182 PMID:38884572
- DYRK1A: green, (monoallelic; Mental retardation, autosomal dominant 7 (MIM#614104)) PMID:25707398 PMID:31263215
- LRMDA: green, (biallelic; Albinism, oculocutaneous, type VII, MIM# 615179; MONDO:0014070) PMID:23395477
- CACNA2D4: green, (biallelic; Retinal cone dystrophy 4 MIM#610478) PMID:17033974 PMID:26560832
- BHLHE41: red, (monoallelic; [Short sleep, familial natural, 1] 612975)
- PRRT2: green, (both monoallelic and biallelic; PRRT2-associated paroxysmal movement disorder MONDO:0100556) PMID:33126500 PMID:30501978
- ICOS: green, (biallelic; Immunodeficiency, common variable, 1 MIM# 607594) PMID:12577056 PMID:15507387
- CYP3A4: amber, (monoallelic; Vitamin D-dependent rickets-3, MIM#619073) PMID:38179381 PMID:29461981
- EPS8L3: red, (monoallelic; Marie Unna hereditary hypotrichosis MONDO:0018631) PMID:23099647
- TCAP (titin-cap): green, (biallelic; Muscular dystrophy, limb-girdle, autosomal recessive 7, MIM# 601954)
- TBC1D31: red, (biallelic; congenital anomaly of kidney and urinary tract MONDO:0019719)
- CFAP251: green, (biallelic; spermatogenic failure MONDO:0004983) PMID:30122540 PMID:30122541
- SFTPC: green, (monoallelic; Surfactant metabolism dysfunction, pulmonary, 2, MIM# 610913) PMID:11207353 PMID:11991887
- ZCCHC8: green, (monoallelic; pulmonary fibrosis and/or bone marrow failure, telomere-related MONDO:0000148) PMID:31488579
- WRN: green, (biallelic; Werner syndrome, MIM# 277700; MONDO:0010196) PMID:28476236 PMID:8602509
- IRF4: green, (both monoallelic and biallelic; Immunodeficiency 131, MIM#	621097) PMID:29537367 PMID:29408330
- NEB: green, (biallelic; Nemaline myopathy 2, autosomal recessive 256030; MONDO:0009725) PMID:25205138 PMID:10051637
- LETM1: green, (biallelic; Childhood-onset neurodegeneration with multisystem involvement due to mitochondrial dysfunction (CONDMIM), MIM#620089) PMID:36055214
- CCN2: amber, (both monoallelic and biallelic; Kyphomelic dysplasia MONDO:0008881; Spondyloepimetaphyseal dysplasia MONDO:0100510) PMID:39506047 PMID:39414788
- KRT71: amber, (monoallelic; ?Hypotrichosis 13, 615896) PMID:14632181 PMID:22592156
- SPIDR: green, (biallelic; Ovarian dysgenesis 9, MIM# 619665) PMID:34794894 PMID:34697795
- FRMD7: green, (x-linked; Nystagmus 1, congenital, X-linked 310700; Nystagmus, infantile periodic alternating, X-linked 310700) PMID:19072571 PMID:23406872
- TAB2: green, (monoallelic; Mitral valve disease, cardiomyopathy, short stature and hypermobility, Noonan syndrome-like; Congenital heart defects, nonsyndromic, 2 (MIM#614980)) PMID:34456334
- SLC45A1: green, (biallelic; Intellectual developmental disorder with neuropsychiatric features, MIM# 617532) PMID:28434495 PMID:39003656
- SLCO1B3: green, (other; Hyperbilirubinemia, Rotor type, digenic, MIM# 237450) PMID:33860121 PMID:36964102
- SRRM2: green, (monoallelic; Intellectual developmental disorder, autosomal dominant 72, MIM#	620439) PMID:33057194
- RNU6-2: green, (monoallelic; Retinitis pigmentosa MONDO:0019200, RNU6-2-related) PMID:39830270
- MFSD8: green, (biallelic; Ceroid lipofuscinosis, neuronal, 7, MIM# 610951; MONDO:0012588) PMID:31006324 PMID:17564970
- PATL2: green, (biallelic; Oocyte maturation defect 4, MIM# 617743) PMID:28965844 PMID:28965849
- NEUROG3: green, (biallelic; Diarrhoea 4, malabsorptive, congenital, MIM# 610370) PMID:16855267 PMID:32574610
- KBTBD13: green, (both monoallelic and biallelic; Nemaline myopathy 6, autosomal dominant, MIM# 609273; Hereditary motor neuropathy) PMID:28403181 PMID:31167812
- GHR: green, (both monoallelic and biallelic; Growth hormone insensitivity, partial, MIM# 604271; Laron dwarfism, MIM# 262500) PMID:1999489 PMID:8488849
- RPS10: green, (monoallelic; Diamond-Blackfan anaemia 9, MIM# 613308) PMID:20116044 PMID:23718193
- ERLEC1: green, (monoallelic; autosomal dominant prognathism MONDO:0008312) PMID:32442352
- ARID2: green, (monoallelic; Coffin-Siris syndrome 6, MIM#617808) PMID:30838730 PMID:26238514
- TNNI1: amber, (monoallelic; Arthrogryposis MONDO:0008779, TNNI1-related) PMID:34934811
- BRAT1: green, (biallelic; Neurodevelopmental disorder with cerebellar atrophy and with or without seizures, MIM#618056; Rigidity and multifocal seizure syndrome, lethal neonatal, MIM# 61) PMID:26483087 PMID:26494257
- DCAF13: red, (biallelic; Neuromuscular disease (MONDO#0019056), DCAF13-related) PMID:36797467
- XDH: green, (biallelic; Xanthinuria, type I (MIM#278300)) PMID:32071838
- POLR3K (RNA polymerase III subunit K): green, (biallelic; POLR3-related leukodystrophy MONDO:0700282) PMID:30584594 PMID:33659930
- IRF2BP2: green, (monoallelic; Immunodeficiency, common variable, 14, MIM#	617765) PMID:27016798 PMID:32048120
